# myosin II filament assembly

Organism: Drosophila melanogaster
Source: Gene Ontology annotations
Aspect: biological process
Evidence codes: IDA direct assay; IMP mutant phenotype

The formation of a bipolar filament composed of myosin II molecules.

Genes annotated directly (2):
- sqh (spaghetti squash): involved in, IMP PMID:25092658
- zip (zipper): involved in, IDA PMID:17989074

Identifier: GO:0031036
Parent terms: is a myosin filament assembly; is a myosin II filament organization
